microRNA: hsa-miR-3164
Species: Homo sapiens
Database: ENCORI (starBase), predicted sites supported by Argonaute CLIP-seq

Targets (372):
ABCA1, ABHD2, ACBD3, ADAM19, ADAR, ADCY1, AGFG1, ALDH18A1, AMER2, ANKH, ANKRD50, APBB2, ARID4B, ARID5B, ARMC8, ARRDC4, ART3, ASIC2, ATAD5, ATF3, ATL2, ATP1B1, B3GALNT1, BAALC, BCL2,
BCL9L, BICD2, BICRA, BIRC3, BIRC6, BLTP1, BROX, BSN, C19orf25, CA10, CACTIN, CACUL1, CAND1, CBFB, CCDC117, CCDC88C, CCNE2, CCNK, CCSER2, CD109, CD151, CD44, CDC50B, CDK17, CDS2,
CEP15, CIRBP, CIZ1, CLCN5, CLDN1, CLIC4, CLTC, CMPK1, CNTN1, COBL, COL5A2, CREB1, CREB5, CREBRF, CRY1, CSRNP3, CTNNA1, CYB561D1, DARS2, DAZAP1, DCBLD2, DDIAS, DDX6, DENND1B, DENND5B,
DESI1, DGKE, DLD, DPYSL2, DSC2, DST, DTD2, DUSP16, E2F3, EGR3, EIF3F, EIF3H, EIF3J, ELP2, ENAH, EPG5, FAM168B, FAM91A1, FBXO40, FMNL2, FN1, FNBP4, FOXK1, FOXK2, FRMPD4,
FST, GABRA4, GEN1, GINS1, GOLM1, GOLPH3, GORASP1, GOT2, GPATCH2, GRHL1, GRPEL2, GSK3B, GUCY1A1, HIPK3, HSPA12A, HSPE1, HSPG2, HYAL3, HYCC1, IFIT2, IFRD2, IGF1R, IGSF3, IL1RAP, IL6ST,
INTS2, IPO8, IRAK1, ITGA6, ITGB1, ITGB8, ITPRIPL2, JCHAIN, JPT2, KANK2, KBTBD6, KCMF1, KCTD21, KDM2A, KDM6A, KIAA0825, KIF23, KIF3B, KLHL42, KMT5B, KPNA3, KRABD5, KRAS, KRR1, LAMC1,
LATS1, LMLN, LMO4, LRIF1, LSS, LUZP1, LY75, LYST, MAML1, MANBAL, MAP1B, MAP4K3, MAPK1, MARS1, MAT2A, MBNL1, MBTD1, MBTPS1, MCFD2, MED13, MED13L, MED21, MEIS2, MFAP3L, MFN1,
MGA, MGLL, MID1, MINDY2, MKLN1, MLLT11, MMP16, MPDZ, MPP2, MRPL58, MTCL1, MTSS2, MYBL1, MYCBP2, NAV1, NBN, NECAP1, NEK7, NFAT5, NIBAN2, NIPA1, NR4A2, NRG4, NRP1, NSD1,
NSD2, NSD3, NT5E, OGFOD3, ONECUT2, OSMR, PALM2AKAP2, PARP12, PAWR, PBX1, PCDH9, PCGF3, PCSK1, PCSK2, PDLIM5, PEAK1, PGM2L1, PGP, PHACTR2, PHF8, PHLDA2, PIK3C2A, PLAU, PLEKHA5, PLEKHH1,
PLP2, POLE, POM121, POPDC1, PPA1, PPARA, PPIG, PPP1R7, PRICKLE2, PRKAA1, PRKAA2, PRKAR2A, PRLR, PSD3, PSIP1, PTBP1, PUM2, PURB, PYGO2, QARS1, RAB21, RAB3B, RAB3C, RAB5C, RAD18,
RAF1, RALYL, RBFOX2, RBM15B, RDH10, RETREG3, REV3L, RHBDD2, RIMS1, RND3, RNF103, RNF138, RPL15, RRAS2, SBDS, SEC24A, SEPTIN7, SERINC1, SESN3, SETD5, SF3B1, SH3PXD2A, SLC16A7, SLC17A7, SLC22A23,
SLC30A4, SLC30A7, SLC33A2, SLC39A6, SLC3A2, SLC6A15, SLC71A2, SLFN5, SLIT3, SMU1, SMURF2, SNCA, SPOCK1, SPOCK2, SPTLC2, SRRM4, SRSF1, STK4, STK40, STX2, SULF2, SYT11, TACC1, TANC1, TASL,
TATDN2, TAX1BP1, TCF7L2, TCFL5, TENT2, TFPI2, THAP6, THOC2, TICAM1, TICAM2, TIMM21, TMED10, TMED4, TMED7-TICAM2, TMEM184B, TMEM248, TMEM38B, TMEM9B, TMTC3, TNPO1, TNS3, TPRG1L, TRAPPC10, TRIQK, TSC22D2,
TTPAL, TXNL1, UBA6, UBE2N, UBE2W, UBE2Z, UBN2, UBR1, UBXN7, UHMK1, USP13, USP37, VGLL4, VPS13D, VPS37C, VSTM2A, WAC, WWC1, XIAP, YAP1, YTHDC1, YTHDF1, YWHAZ, ZCCHC2, ZDHHC17,
ZDHHC2, ZDHHC9, ZFPM2, ZKSCAN1, ZKSCAN5, ZMAT2, ZNF25, ZNF26, ZNF268, ZNF484, ZNF503, ZNF507, ZNF510, ZNF561, ZNF618, ZNF627, ZNF664, ZNF704, ZNF800, ZNF805, ZNF84, ZXDA
